Organism: Mus musculus (genes given as human orthologs)
Source: Harmonizome dataset MPO Gene-Phenotype Associations
Set type: phenotype
Association: gene-phenotype associations from phenotyping studies of knockout mice
Measurement: association by various assays depending on phenotype

Genes (35):
- ESR1 (estrogen receptor 1)
- CHD2 (chromodomain helicase DNA binding protein 2)
- LEPR (leptin receptor)
- ARID5B (AT-rich interaction domain 5B)
- CHST10 (carbohydrate sulfotransferase 10)
- EGR1 (early growth response 1)
- PAX8 (paired box 8)
- LHCGR (luteinizing hormone/choriogonadotropin receptor)
- ACSL4 (acyl-CoA synthetase long chain family member 4)
- MCM8 (minichromosome maintenance 8 homologous recombination repair factor)
- FSHR (follicle stimulating hormone receptor)
- WNT7A (Wnt family member 7A)
- PGR (progesterone receptor)
- CAV1 (caveolin 1)
- LHB (luteinizing hormone subunit beta)
- BRCA1 (BRCA1 DNA repair associated)
- CYP19A1 (cytochrome P450 family 19 subfamily A member 1)
- FZD1 (frizzled class receptor 1)
- CYP27B1 (cytochrome P450 family 27 subfamily B member 1)
- FANCL (FA complementation group L)
- CENPB (centromere protein B)
- BMPR1B (bone morphogenetic protein receptor type 1B)
- CABLES1 (Cdk5 and Abl enzyme substrate 1)
- CYP11B2 (cytochrome P450 family 11 subfamily B member 2)
- HOXA11 (homeobox A11)
- NPR2 (natriuretic peptide receptor 2)
- PTEN (phosphatase and tensin homolog)
- AFP (alpha fetoprotein)
- ERRFI1 (ERBB receptor feedback inhibitor 1)
- NPC1 (NPC intracellular cholesterol transporter 1)
- CDKN1B (cyclin dependent kinase inhibitor 1B)
- KPNA1 (karyopherin subunit alpha 1)
- CSF1 (colony stimulating factor 1)
- IGF2R (insulin like growth factor 2 receptor)
- TIMP1 (TIMP metallopeptidase inhibitor 1)

Gene list: abnormal endometrium morphology
any structural anomaly of the glandular mucous membrane lining of the uterine cavity that is hormonally responsive during the estrous/menstrual cycle and during pregnancy (Mammalian Phenotype Ontology, MP_0004896)
Link: http://www.informatics.jax.org/searches/Phat.cgi?id=MP:0004896
